Organism: Homo sapiens
Source: CellMarker 2.0
Tissue: Bladder
Condition: normal

Marker genes (2):
- VIM (vimentin): experiment (PMID 31462402)
- N-cadherin: experiment (PMID 24719868)

Cell type: Interstitial cell, Bladder
Cell Ontology: CL:0000178
Papers: An update of the interstitial cell compartment in the normal human bladder. BioMed research international 2014 (PMID 24719868) | Single-Cell Transcriptomic Map of the Human and Mouse Bladders. Journal of the American Society of Nephrology : JASN 2019 (PMID 31462402)
